Organism: Danio rerio
Source: FishEnrichr library GO Biological Process 2018
Set type: genes annotated to a Gene Ontology biological process

Genes (19):
baxa, baxb, bbc3, bcl2a, bcl2l1, bcl2l16, bmf1, casp2, casp8, coa8, esco2, hdr, lef1, mcl1a, mcl1b, pycard, rad21a, tnfrsf1b, tp53

Set: regulation of cysteine-type endopeptidase activity involved in apoptotic process (GO:0043281)
